# sphingomyelin catabolic process

Organism: Xenopus tropicalis
Source: Gene Ontology annotations
Aspect: biological process
Evidence codes: IBA biological aspect of ancestor; IEA electronic annotation

The chemical reactions and pathways resulting in the breakdown of sphingomyelin, N-acyl-4-sphingenyl-1-O-phosphorylcholine.

Genes annotated directly (4):
- smpd1 (sphingomyelin phosphodiesterase 1): acts upstream of or within, IEA | involved in, IBA
- smpd4 (sphingomyelin phosphodiesterase 4): involved in, IBA
- smpdl3a (sphingomyelin phosphodiesterase acid-like 3A): acts upstream of or within, IEA
- smpdl3b (sphingomyelin phosphodiesterase acid-like 3B): acts upstream of or within, IEA

Identifier: GO:0006685
Synonyms: sphingomyelin breakdown; sphingomyelin catabolism; sphingomyelin degradation
Parent terms: is a sphingomyelin metabolic process; is a phospholipid catabolic process; is a sphingolipid catabolic process
